microRNA set: UAAAGCU
Species: Homo sapiens
Database: miEAA, miRBase Seed family mature

microRNAs (1):
hsa-miR-9-3p
